Gene list: LS-123
Species: Homo sapiens
Database: Harmonizome dataset Sanger Dependency Map Cancer Cell Line Proteomics
Link: https://cellmodelpassports.sanger.ac.uk/passports/SIDM00776
Set type: cell line
Association: gene-cell line associations by differential expression of genes across cell lines
Measurement: protein expression by mass spectrometry

Higher abundance (100):
ABHD10, ACAD9, ACADVL, ACSL3, ALDH1B1, ANAPC7, ANKHD1, AURKB, BAD, BCAT2, BCL2L1, CDC42BPB, CDK13, CLPTM1, CLTCL1, COLGALT1, CTSC, CYB5B, DHTKD1, DHX16, ENDOD1, ERP44, ETHE1, FASTKD4, GCDH,
GLS, GM2A, GPT2, GRIPAP1, H2AC3P, HINT2, HLA-G, HLA-H, HNRNPA1, HSPA2, IGFBP6, ISG15, ITPR3, KIF20A, KRT20, KRT80, LDLR, LOC105371745, LOC105378547, LSS, MALSU1, MBOAT7, ME3, MGME1, MRI1,
MRPL38, MRPL49, MRPL54, MRRF, MUC4, MX2, NADK2, NARS2, NCDN, NEFL, NLRX1, NR4A2, NUDT19, OGDH, OGDHL, OXA1L, PARVB, PDP1, PFKM, PGM2, PICALM, PLSCR1, POLRMT, PTPN1, RAB11B,
RAP2B, SETX, SGPL1, SHKBP1, SIPA1, SLC12A2, SLC1A3, SPTLC1, STARD9, STIM1, STOML2, STX7, SURF1, SVIL, TAP2, TMEM11, TMEM123, TMEM160, TOP2A, TOR1A, TRIM21, TUFM, USF2, VWA5A, ZNF148

Lower abundance (98):
ABCF2, AIMP1, ALG13, ANP32A, AP3D1, API5, ARFGAP2, ATP6V1C1, BTF3L4, BZW1, CHMP1A, COPS3, COPS5, COPS7A, DDX1, DDX39A, DES, DR1, EDF1, EEF1B2, EEIG2, EIF3B, EIF3L, EIF4B, EML6,
ENO1, ENO3, ESD, EWSR1, FAF1, FUBP1, FUS, GAPDH, GPS1, GSPT1, GTF2F2, HYDIN, IST1, KHSRP, KIF16B, KPNA6, KRABD3, LOC105374685, MAP4, MDH1, MIF, MPG, MSH2, NACA, NAPSA,
NDUFV3, NT5C3B, NUCKS1, OLA1, ORC2, PA2G4, PCBP1, PGAM1, PGK1, PHAX, PHLDB1, PKM, PPIA, RAB3GAP1, RABGAP1L, RANBP1, RAP1A, RCC2, ROCK2, RPAP3, RPL10, RPL11, RPL5, RPLP2, RPS20,
RPS21, RPS28, RPS6, RPSA, RTCB, SARNP, SEC24C, SLC39A6, SND1, SRP54, SRSF11, STRAP, TERF2IP, TKT, TPI1, TRMT112, TRO, TTC17, UBE2L3, WASF2, YWHAG, ZMAT2, ZNF622
